Organism: Rattus norvegicus
Source: Rat Genome Database disease ontology annotations
Evidence codes: ISO sequence orthology

Genes annotated directly (1):
- Dars1 (aspartyl-tRNA synthetase 1): ISO from OMIM; ISO from ClinVar PMID:23643384

Disease: Hypomyelination with Brainstem and Spinal Cord Involvement and Leg Spasticity
Identifier: DOID:9006484
Synonyms: ASPARTYL-tRNA SYNTHETASE DEFICIENCY; HBSL; HYPOMYELINATION WITH BRAIN STEM AND SPINAL CORD INVOLVEMENT AND LEG SPASTICITY
Parent terms: is a paraplegia; is a Leukoencephalopathies; is a Hereditary Central Nervous System Demyelinating Diseases
